Set: PMC4384327-12859 2014 432 MOESM6 ESM.pdf-12-PRKCQ PRKCQ
Species: Homo sapiens
Database: Enrichr library Rummagene kinases
Study: PMC4384327
Set type: gene sets mined from supplementary tables of open-access papers
Resource: https://rummagene.com/

Genes (64):
- CUX1 (cut like homeobox 1)
- ACTL6A (actin like 6A)
- PSMB8 (proteasome 20S subunit beta 8)
- PDGFB (platelet derived growth factor subunit B)
- EIF3J (eukaryotic translation initiation factor 3 subunit J)
- ADAM17 (ADAM metallopeptidase domain 17)
- SPI1 (Spi-1 proto-oncogene)
- TOP1 (DNA topoisomerase I)
- TSSK6 (testis specific serine kinase 6)
- PIAS1 (protein inhibitor of activated STAT 1)
- ITGB3BP (integrin subunit beta 3 binding protein)
- HBEGF (heparin binding EGF like growth factor)
- EZH2 (enhancer of zeste 2 polycomb repressive complex 2 subunit)
- PLK1 (polo like kinase 1)
- DERL1 (derlin 1)
- NCOA6 (nuclear receptor coactivator 6)
- TICAM1 (TIR domain containing adaptor molecule 1)
- EIF4B (eukaryotic translation initiation factor 4B)
- MEF2C (myocyte enhancer factor 2C)
- CDC45 (cell division cycle 45)
- PTMA (prothymosin alpha)
- CBLL1 (Cbl proto-oncogene like 1)
- FGFR4 (fibroblast growth factor receptor 4)
- DDX24 (DEAD-box helicase 24)
- CD9 (CD9 molecule)
- MTA1 (metastasis associated 1)
- JAK2 (Janus kinase 2)
- PLA2G4A (phospholipase A2 group IVA)
- ANLN (anillin, actin binding protein)
- NUMA1 (nuclear mitotic apparatus protein 1)
- SENP1 (SUMO specific peptidase 1)
- RPA2 (replication protein A2)
- MED12 (mediator complex subunit 12)
- CASP7 (caspase 7)
- EIF2B3 (eukaryotic translation initiation factor 2B subunit gamma)
- TANK (TRAF family member associated NFKB activator)
- EIF4E (eukaryotic translation initiation factor 4E)
- CKS1B (CDC28 protein kinase regulatory subunit 1B)
- CBLL2 (Cbl proto-oncogene like 2)
- ATG9A (autophagy related 9A)
- MYBL2 (MYB proto-oncogene like 2)
- PRKACA (protein kinase cAMP-activated catalytic subunit alpha)
- RBX1 (ring-box 1)
- EIF3E (eukaryotic translation initiation factor 3 subunit E)
- PDPK2P (3-phosphoinositide dependent protein kinase 2, pseudogene)
- BAD (BCL2 associated agonist of cell death)
- CBX1 (chromobox 1)
- RPLP1 (ribosomal protein lateral stalk subunit P1)
- PDGFA (platelet derived growth factor subunit A)
- APAF1 (apoptotic peptidase activating factor 1)
- MBD1 (methyl-CpG binding domain protein 1)
- DCP1B (decapping mRNA 1B)
- ADAM10 (ADAM metallopeptidase domain 10)
- PTK2 (protein tyrosine kinase 2)
- CDK2 (cyclin dependent kinase 2)
- H2BC13 (H2B clustered histone 13)
- RPA1 (replication protein A1)
- PRPF19 (pre-mRNA processing factor 19)
- BUB1B (BUB1 mitotic checkpoint serine/threonine kinase B)
- AP1B1 (adaptor related protein complex 1 subunit beta 1)
- ETS1 (ETS proto-oncogene 1, transcription factor)
- PPP2R1A (protein phosphatase 2 scaffold subunit Aalpha)
- PDPK1 (3-phosphoinositide dependent protein kinase 1)
- ATP2B1 (ATPase plasma membrane Ca2+ transporting 1)
